Compound: 4-DAMP
Species: Homo sapiens
Database: DGIdb

Targets (6):
- CHRM1 (cholinergic receptor muscarinic 1): inhibitor; GuideToPharmacology
- CHRM2 (cholinergic receptor muscarinic 2): inhibitor; GuideToPharmacology
- CHRM3 (cholinergic receptor muscarinic 3): inhibitor; GuideToPharmacology
- CHRM4 (cholinergic receptor muscarinic 4): inhibitor; GuideToPharmacology
- CHRM5 (cholinergic receptor muscarinic 5): inhibitor; GuideToPharmacology
- EHMT2 (euchromatic histone lysine methyltransferase 2): DTC
